Organism: Homo sapiens
Source: DSigDB
Evidence: approved drug, PubChem bioassay activity

Targets (23):
- CACNA1A (calcium voltage-gated channel subunit alpha1 A)
- CACNA1B (calcium voltage-gated channel subunit alpha1 B)
- CACNA1C (calcium voltage-gated channel subunit alpha1 C)
- CACNA1D (calcium voltage-gated channel subunit alpha1 D)
- CACNA1E (calcium voltage-gated channel subunit alpha1 E)
- CACNA1F (calcium voltage-gated channel subunit alpha1 F)
- CACNA1G (calcium voltage-gated channel subunit alpha1 G)
- CACNA1H (calcium voltage-gated channel subunit alpha1 H)
- CACNA1I (calcium voltage-gated channel subunit alpha1 I)
- CACNA1S (calcium voltage-gated channel subunit alpha1 S)
- CACNA2D1 (calcium voltage-gated channel auxiliary subunit alpha2delta 1)
- CACNB1 (calcium voltage-gated channel auxiliary subunit beta 1)
- CACNB2 (calcium voltage-gated channel auxiliary subunit beta 2)
- CACNB3 (calcium voltage-gated channel auxiliary subunit beta 3)
- CACNB4 (calcium voltage-gated channel auxiliary subunit beta 4)
- CACNG1 (calcium voltage-gated channel auxiliary subunit gamma 1)
- CACNG2 (calcium voltage-gated channel auxiliary subunit gamma 2)
- CACNG3 (calcium voltage-gated channel auxiliary subunit gamma 3)
- CACNG4 (calcium voltage-gated channel auxiliary subunit gamma 4)
- CACNG5 (calcium voltage-gated channel auxiliary subunit gamma 5)
- CACNG6 (calcium voltage-gated channel auxiliary subunit gamma 6)
- CACNG7 (calcium voltage-gated channel auxiliary subunit gamma 7)
- CACNG8 (calcium voltage-gated channel auxiliary subunit gamma 8)

Compound: Gabapentin enacarbil
